microRNA set: hsa circRNA 0006528
Species: Homo sapiens
Database: miEAA, NPInter mature

microRNAs (1):
hsa-miR-7-5p
